UNKL
Homo sapiens, miEAA, NPInter mature

microRNAs (35):
hsa-miR-1237-3p, hsa-miR-125b-5p, hsa-miR-130a-3p, hsa-miR-153-3p, hsa-miR-187-3p, hsa-miR-18a-3p, hsa-miR-18b-5p, hsa-miR-193b-3p, hsa-miR-23a-3p, hsa-miR-23b-3p, hsa-miR-23c, hsa-miR-30a-3p, hsa-miR-30b-3p, hsa-miR-30c-1-3p, hsa-miR-30d-3p, hsa-miR-30e-3p, hsa-miR-3184-3p, hsa-miR-324-3p, hsa-miR-328-3p, hsa-miR-340-3p, hsa-miR-362-5p, hsa-miR-370-3p, hsa-miR-374a-3p, hsa-miR-374b-3p, hsa-miR-423-5p,
hsa-miR-4280, hsa-miR-4282, hsa-miR-431-5p, hsa-miR-448, hsa-miR-595, hsa-miR-615-3p, hsa-miR-625-3p, hsa-miR-652-3p, hsa-miR-656-3p, hsa-miR-6893-3p
